Organism: Candida dubliniensis CD36
Source: Gene Ontology annotations
Aspect: molecular function
Evidence codes: IEA electronic annotation

Genes annotated directly (1):
- NCB2 (negative cofactor 2 transcription regulator complex subunit): enables, IEA

Further genes annotated to more specific terms (19):
BRF1, CD36_06280, CD36_09520, CD36_10240, CD36_15200, CD36_16350, CD36_26430, CD36_28050, CD36_30910, CD36_41800, CD36_43750, CD36_44210, PZF1, RRN11, SUA71, TBP1, TFA1, TFC4, TFG1

GO term: general transcription initiation factor activity
A molecular function required for core promoter activity that mediates the assembly of the RNA polymerase holoenzyme at promoter DNA to form the pre-initiation complex (PIC). General transcription factors (GTFs) bind to and open promoter DNA, initiate RNA synthesis and stimulate the escape of the polymerase from the promoter. Not all subunits of the general transcription factor are necessarily present at all promoters to initiate transcription. GTFs act at each promoter, although the exact subunit composition at individual promoters may vary.
Identifier: GO:0140223
Synonyms: basal transcription factor activity; general transcription factor activity; GTF activity
Parent terms: is a molecular_function
Child terms with annotated genes: RNA polymerase III general transcription initiation factor activity (7); RNA polymerase I general transcription initiation factor activity (1); RNA polymerase II general transcription initiation factor activity (11)
